CAR-T cell, Blood
Homo sapiens, CellMarker 2.0

Papers: Dissection of subclonal evolution by temporal mutation profiling in chronic lymphocytic leukemia patients treated with ibrutinib. International journal of cancer 2019 (PMID 31180577) | Characteristics and Clinical Significance of T-Cell Receptor Repertoire in Hepatocellular Carcinoma. Frontiers in immunology 2022 (PMID 35371059)
Tissue: Blood
Condition: normal

Marker genes (9):
- MGA (MAX dimerization protein MGA): experiment (PMID 31180577)
- TCRβ VJ: experiment (PMID 35371059)
- XPO1 (exportin 1): experiment (PMID 31180577)
- BIRC3 (baculoviral IAP repeat containing 3): experiment (PMID 31180577)
- BTK (Bruton tyrosine kinase): experiment (PMID 31180577)
- PLCG2 (phospholipase C gamma 2): experiment (PMID 31180577)
- NFKBIE (NFKB inhibitor epsilon): experiment (PMID 31180577)
- RIPK1 (receptor interacting serine/threonine kinase 1): experiment (PMID 31180577)
- SF3B1 (splicing factor 3b subunit 1): experiment (PMID 31180577)
